Acinar CL0002064
Homo sapiens, Enrichr library Azimuth Cell Types 2021

Set type: marker genes of a cell type
Resource: https://azimuth.hubmapconsortium.org/

Genes (10):
- PRSS2 (serine protease 2)
- PRSS1 (serine protease 1)
- REG1B (regenerating family member 1 beta)
- CPA1 (carboxypeptidase A1)
- CTRB1 (chymotrypsinogen B1)
- REG3A (regenerating family member 3 alpha)
- CTRB2 (chymotrypsinogen B2)
- CELA3A (chymotrypsin like elastase 3A)
- CLPS (colipase)
- REG1A (regenerating family member 1 alpha)
